KYSE270
Homo sapiens, Harmonizome dataset CCLE Cell Line Gene Expression Profiles

disease: carcinoma, squamous cell (Cell Line Ontology, CLO_0007131)

Set type: cell line
Association: gene-cell line associations by differential expression of gene across cell lines
Measurement: gene expression by microarray

High expression (288):
TUSC7, ODAD2, PGRMC1, MMP25, LMAN2L, LOC100506675, ATP1B3, PIK3R4, ALOX12, PRSS21, DCAF4, FLT4, P3H2, PLOD1, RSPO4, PRKCSH, INGX, GGT7, TCF15, MTPAP, C1QTNF12, LAMC3, HYMAI, FNDC10, UCP1,
ODAD3, SLC49A4, DIO2, HCG9, MOGS, KCNQ4, ICMT, TTC22, ESYT3, EMILIN3, LPAR3, MEN1, MUTYH, SLC41A3, POMT2, BARX1, CILP2, GANAB, ISM2, ABCG4, PLTP, IL27RA, DUSP9, PIK3CD-AS1, RBP7,
CLSTN1, SDF4, PLEKHG5, AGTRAP, SYT12, PODXL2, ATP2C1, SNCB, GPR156, ZMYND10, HSD17B3, PDIA5, CRYGA, MXRA5, C1orf159, C1RL-AS1, C10orf62, VENTX, KLHL17, TPRA1, LOC100506504, GUCY2D, DHX36, BCAM, KCNQ2,
TNFRSF18, BRICD5, TBXT, CCNL2, JAG2, LOC100505685, MAMDC4, GAA, ZCCHC12, PTK7, TMEM223, DMRTA2, PIGU, RYK, RPN1, NR2E1, CFAP57, NPW, ASIP, TMEM74B, FOXL2, PDIA6, P3H3, AIM2, ASTE1,
BEGAIN, CCDC47, SLC32A1, PIGZ, NKX2-5, B3GNT4, FA2H, PRKCZ, LOC286083, SLC19A4P, CACHD1, CCNA1, SLC33A1, TEX55, GRIP2, MIIP, NLGN2, RUNX1-IT1, NKX2-3, DHRS2, TBL1XR1, IRX4, RAB3IL1, TXNDC12, LPL,
TNK1, LRFN1, DNAH17, LOC692247, MPPED1, XYLT2, TMEM41A, NANOS3, PTGFRN, ERGIC3, LDLR, IGF1R, PLXNA1, HSPH1, ATP1B2, COL27A1, ELOA2, PPM1J, TRAJ28, ADAMTS8, CRLF1, TSBP1, DUOXA1, EGFL7, AMZ1,
GPC1, TMEM200B, LOC728819, RIMS4, NDC1, CYP4F22, CA2, PEDS1, CCNL1, SERPINB5, TRPV1, SPINK6, CLBA1, SEC62, MYF5, GJB5, PPFIA4, AUP1, FHAD1, ZDHHC8, SLC24A4, PXYLP1, AGPAT2, CCN6, ARHGEF4,
TLCD3A, LOC100289361, M6PR, REEP4, GATA5, LOC253044, GJB3, HSPA2, SFRP5, MMP13, SLC27A6, KREMEN2, NGB, TMEM107, MST1L, COL8A2, LOC645321, MFN2, KPNA4, SCN4B, TMEM121, CD1D, TNFRSF1A, HOXC12, PPP2R2D,
TDRD10, ABCC5, GFRA3, ZFYVE9, ALX3, TMEM151A, ESX1, LMLN, WRAP73, KL, GALNT18, LURAP1, EGFR, FAM162B, METTL25B, EFEMP1, LRRC8D, GYPB, RFNG, KCNK17, GOLGB1, TXNRD3, SELENON, EXT1, RAX,
GPR158, TRPV4, MKNK1, NOL9, LRRC8E, ADCK5, TMED5, CCL19, TMEM221, LINGO1, ANKRD30BL, KRT5, RTBDN, ECEL1, QSOX2, RNF13, IL12RB2, DMRTB1, UBXN4, TFAP2E, ALOX15, POGLUT1, KCNA7, DVL1, GRIN2D,
ACAD9, RBFOX3, PALMD, EPX, PSORS1C3, ENO1, RBPJL, LAMA1, RPS20, NRXN2, FGD5, CD200R1, TNFSF10, CYP7B1, LOC100129620, DLK2, MIR9-1HG, CALR, ADCY3, ADCYAP1R1, SYPL2, OLFM1, FBXO39, INTS11, CYP2A13,
ELFN1, VWA5B2, EYS, ZNRF4, BLCAP, PDPN, LINC00479, CEP250, LONRF3, SLC26A10P, MAD2L2, SNHG7, TRPV5

Low expression (359):
MICU2, MMADHC, EXOC8, UBA3, STAM2, CTNNB1, TMF1, SP3, C3orf38, ORC4, TANK, ZCCHC4, CHMP2A, TSLIG2, STK11, ARL5A, THAP5, H1-6, STMP1, CCDC97, PNKP, BICRA, SLC25A40, CFHR2, ATG7,
CNOT8, CGGBP1, ARV1, PPP2R3C, RMDN1, CERT1, CHMP5, CST13P, PIP4P1, SEC23B, EPC2, BUD31, NDUFAF3, LOC145845, TGFBRAP1, DTD2, ZKSCAN5, HBG2, CAPZA2, ZNF654, LOC728084, AZI2, ANGPTL3, CCDC32, ZNF766,
MED29, SUMO1, LINC01588, MAP2K5, NAXD, CHMP2B, ARFGAP3, APOBEC3D, KRT2, GPCPD1, NOP9, C3orf85, STRN3, TPH1, TAS1R1, RAB11A, PROX1-AS1, RNF214, MPC2, GCC1, FBXO11, LHFPL4, ZNF446, TBC1D5, THAP1,
PPP4R2, RYBP, AKNA, LOC401442, CRCP, RAPSN, CIRSR, NDUFB3, ZNF79, ALKBH7, PRR9, RBM48, ERCC8, INMT, SPIC, KHDRBS2, RB1, DCAF11, IWS1, TRAPPC13, PEX13, ZNF461, SLAIN2, GPX4, TMA16,
PIAS1, ANAPC10, PRKRA, STK16, SRARP, SRA1, MED7, BPGM, SHLD1, LIN7C, CNOT4, RPS27L, STAM, HAPLN4, TRAPPC14, CARD8, SNRNP27, ACTR3, POLK, IFRD1, GRPEL2, WDSUB1, NELFB, ASPRV1, CPLANE2,
CDC73, ZNF594, LINC00314, CTSE, ZNF507, SMTNL1, LINC00589, SRP54, PGLYRP2, ZNF230, U2AF2, WNT8A, TIMM10B, SCGB1D2, ADH7, MRPS9, SEC24A, MFF, LRGUK, FBXO38, THTPA, ZNF277, TAF9, RNF41, CKAP2L,
GMPPB, HEMK2, TCL1A, IDI2, PSMD8, FAM114A2, RIF1, NDUFA5, DKK2, FOXN2, CCDC91, ZFAND2B, ENOPH1, FZR1, SLC30A9, DNTT, KLHL20, ZNF460, EAPP, CASC15, ANKRA2, CCNI, UBE2R2, CD160, IL4I1,
SNX6, DDX59, ABHD16B, GZF1, BICRAL, MYBPC1, EIF4ENIF1, NDUFA3, NKAPD1, EAF1, IL12RB1, MAPK10, RNF169, CALM3, RO60, MARCHF5, KATNBL1, TRAV8-3, DENND4A, EIF3J, LOC100506497, BEST4, ALKBH8, LRRC57, ZNF565,
RGS18, RFX3, ARL6IP5, TNFSF13B, TENT2, SLC13A5, MRPL19, SEC24D, BLOC1S6, OR2B3, TMC1, AGFG1, ZMAT5, NDUFS4, MUC17, AFF1, RPE, TOMM20, C20orf173, GNPAT, DCK, LARS1, COPS6, XTBD1, PAF1,
ZNF764, HSCB, COQ10B, LYNX1, FBXL5, VPS4B, DEFB124, NUB1, MCEE, RNF215, ZNF143, KBTBD4, MOGAT1, ZNF226, POC1B, CBLL1, ARMC10, COPS8, POLR3F, AHCYL2, RNF14, JARID2-AS1, THG1L, MKLN1, CHUK,
SPATA42, CFAP95, PNMT, POLR2E, CHMP4A, TSPEAR, RAB5A, TMEM106A, PEX12, UBA2, GTPBP1, KGD4, MLANA, SP140, AGGF1, RP2, PPIP5K2, PARD3, TAS2R41, ZC3H6, SLC25A26, ECRG4, HHATL, CNPPD1, RINT1,
HYCC2, PEX19, COX6A2, MINDY3, ABHD5, SREK1IP1, LINC00092, MORN3, AKIP1, GAGE1, HMGXB3, NCAM2, SMG7-AS1, ASNSD1, MYL4, RNF10, SCLT1, FGF4, CDC42SE2, SARM1, SPRTN, C5orf24, ADSS2, TINF2, KPLCE,
KRT78, LOC284294, ACOT12, ENTPD1, SH3BP5L, DCTN4, RANBP9, MED17, GGPS1, CEP135, DPY19L3, IGLV3-1, ZCCHC10, ZNF548, COMMD3, NSAP11, TSNAX, PGC, ANKFN1, LINC00471, CBLN3, SERPINB12, ZNF776, SRP14, CFLAR,
CAPN9, DUSP21, TRAPPC9, TOX4, UBR1, COPG2, PLEKHM3, HEATR5B, LOC155060, BRI3, ZNF780A, USP38, RBM34, ADAM3A, UBE2K, CUL3, CYREN, STOM, NCALD, ZNF480, CHRNE, CETN1, PLEKHA3, EIF4E, TLK1,
ZNF92, UFSP1, TBCE, MEFV, HCAR1, BORCS8, ETFDH, ASF1A, SNORD8
